Stat1 (signal transducer and activator of transcription 1)
Mus musculus, TransmiR v3, literature

Activated microRNAs (1):
- mmu-mir-99b: AML-12, ChIP; PMID 38431286

Repressed microRNAs (3):
- mmu-mir-145: PMID 23980205
- mmu-mir-146a: L929, ChIP-seq, ChIP; PMID 30018336
- mmu-mir-143: PMID 23980205
